Organism: Homo sapiens
Source: miEAA, NPInter mature

microRNAs (4):
- hsa-miR-221-3p
- hsa-miR-342-3p
- hsa-miR-505-3p
- hsa-miR-769-3p

microRNA set: NABP2
